GO term: mitotic cytokinesis, division site positioning
Species: Drosophila melanogaster
Database: Gene Ontology annotations
Description: The process in which a contractile ring is positioned in a specific location during the mitotic cell cycle. This process is critical for both for both symmetric and asymmetric cell divisions.
Identifier: GO:1902408
Synonyms: mitotic cytokinesis, site selection
Parent terms: is a cytokinesis, division site positioning; is a mitotic cytokinetic process
Aspect: biological process
Evidence codes: IEP expression pattern; IMP mutant phenotype

Genes annotated directly (4):
- Pkn (Protein kinase N): involved in, IMP PMID:28712722
- cyst (cysts): involved in, IEP PMID:36917931
- Rho1 (Rho1): involved in, IEP PMID:36917931
- Rok (Rho kinase): involved in, IMP PMID:28712722
